Organism: Rattus norvegicus
Source: Gene Ontology annotations
Aspect: biological process
Evidence codes: IBA biological aspect of ancestor; IEA electronic annotation; IMP mutant phenotype; ISO sequence orthology

Genes annotated directly (7):
- Kpna2l1 (karyopherin subunit alpha 2 like 1): involved in, IBA; ISO
- Kpna1 (karyopherin subunit alpha 1): acts upstream of or within, ISO | involved in, IMP (has input Nsmf; occurs in hippocampal neuron; part of postsynapse to nucleus signaling pathway) PMID:18303947; IBA; ISO
- Ranbp2 (RAN binding protein 2): involved in, IBA; IEA; ISO
- Kpnb1 (karyopherin subunit beta 1): involved in, ISO
- Kpna4 (karyopherin subunit alpha 4): involved in, IBA; IEA; ISO
- Kpna2 (karyopherin subunit alpha 2): involved in, IBA; ISO
- Ipo5 (importin 5): involved in, ISO

Genes annotated directly: involved in, IBA (7):
- Kpna5 (karyopherin subunit alpha 5)
- Kpna7 (karyopherin subunit alpha 7)
- Kpna6 (karyopherin subunit alpha 6)
- Kpna3 (karyopherin subunit alpha 3)
- ENSRNOG00000069417
- Nup54 (nucleoporin 54)
- Nup35 (nucleoporin 35)

GO term: NLS-bearing protein import into nucleus
The directed movement of a protein bearing a nuclear localization signal (NLS) from the cytoplasm into the nucleus, across the nuclear envelope.
Identifier: GO:0006607
Synonyms: NLS-bearing substrate import into cell nucleus; NLS-bearing substrate import into nucleus; NLS-bearing substrate transport from cytoplasm to nucleus; NLS-bearing substrate-nucleus import
Parent terms: is a protein import into nucleus
